# bronchiolar epithelial hyperplasia

Organism: Mus musculus
Source: Mouse Genome Informatics, Mammalian Phenotype annotations of single-gene genotypes

increase in the number of normal cells in normal arrangement in the bronchiolar epithelium, typically resulting in increased size

Genes whose perturbation gives this phenotype (1):
- Errfi1 (ERBB receptor feedback inhibitor 1): Errfi1<tm1.1Jwj>/Errfi1<tm1.1Jwj> PMID:19710174

Identifier: MP:0010910
Synonyms: hyperplastic bronchiolar epithelium
Parent terms: is a abnormal bronchiole epithelium morphology
